Set: Monkeypox virus Zaire-96-I-16 sulfhydryl oxidase (gene: F9R)
Species: Homo sapiens
Database: Enrichr library Virus-Host PPI P-HIPSTer 2020
Set type: human proteins that interact, or are predicted to interact, with a virus or viral protein
Resource: http://phipster.org/

Genes (40):
CUL3, ARHGEF4, PSMD1, FN1, SFN, SIN3A, H4C1, H2AX, VARS1, MSN, UBC, STAT1, GRB2, YWHAB, YWHAE, RAD23B, EP300, APP, EEF2K, YWHAG, ATM, ESR1, DYNC1H1, GRK2, NPM1,
BAG3, HSPA4, TRIM28, YWHAZ, GFER, PALS1, CTNNB1, ALB, ARF6, STAT3, YWHAQ, SRC, SUMO2, YWHAH, RAB5A
